# intracellular protein localization

Organism: Candidozyma auris
Source: Gene Ontology annotations
Aspect: biological process
Evidence codes: IEA electronic annotation

Any process in which a protein is transported to, or maintained in, a specific location.

Genes annotated directly (2):
- B9J08_001636: acts upstream of or within, IEA
- B9J08_000970: acts upstream of or within, IEA

Further genes annotated to more specific terms (213):
B9J08_000023, B9J08_000053, B9J08_000206, B9J08_000272, B9J08_000296, B9J08_000437, B9J08_000492, B9J08_000518, B9J08_000529, B9J08_000532, B9J08_000602, B9J08_000616, B9J08_000666, B9J08_000693, B9J08_000778, B9J08_000822, B9J08_000889, B9J08_000946, B9J08_001037, B9J08_001040, B9J08_001091, B9J08_001237, B9J08_001323, B9J08_001348, B9J08_001359,
B9J08_001407, B9J08_001585, B9J08_001586, B9J08_001593, B9J08_001653, B9J08_001838, B9J08_001868, B9J08_001902, B9J08_001924, B9J08_001992, B9J08_002010, B9J08_002053, B9J08_002179, B9J08_002182, B9J08_002191, B9J08_002206, B9J08_002223, B9J08_002337, B9J08_002371, B9J08_002401, B9J08_002403, B9J08_002431, B9J08_002455, B9J08_002470, B9J08_002494,
B9J08_002553, B9J08_002589, B9J08_002835, B9J08_002876, B9J08_002877, B9J08_002906, B9J08_002955, B9J08_002996, B9J08_003069, B9J08_003076, B9J08_003093, B9J08_003147, B9J08_003243, B9J08_003244, B9J08_003307, B9J08_003310, B9J08_003335, B9J08_003380, B9J08_003387, B9J08_003396, B9J08_003427, B9J08_003480, B9J08_003484, B9J08_003502, B9J08_003642,
B9J08_003649, B9J08_003823, B9J08_003828, B9J08_004068, B9J08_004090, B9J08_004132, B9J08_004138, B9J08_004157, B9J08_004196, B9J08_004240, B9J08_004277, B9J08_004294, B9J08_004349, B9J08_004371, B9J08_004392, B9J08_004403, B9J08_004439, B9J08_004489, B9J08_004529, B9J08_004554, B9J08_004687, B9J08_004731, B9J08_004948, B9J08_004970, B9J08_005049,
B9J08_005071, B9J08_005084, B9J08_005165, B9J08_005219, B9J08_005244, B9J08_005282, B9J08_005400, B9J08_005447, B9J08_005514, CJI97_000059, CJI97_000087, CJI97_000103, CJI97_000189, CJI97_000209, CJI97_000270, CJI97_000288, CJI97_000335, CJI97_000520, CJI97_000529, CJI97_000618, CJI97_000694, CJI97_000779, CJI97_000857, CJI97_000866, CJI97_000965,
CJI97_000976, CJI97_000979, CJI97_001021, CJI97_001057, CJI97_001197, CJI97_001217, CJI97_001245, CJI97_001281, CJI97_001429, CJI97_001504, CJI97_001560, CJI97_001576, CJI97_001591, CJI97_001657, CJI97_001717, CJI97_001724, CJI97_001725, CJI97_001819, CJI97_001916, CJI97_001931, CJI97_001942, CJI97_002011, CJI97_002014, CJI97_002038, CJI97_002093,
CJI97_002183, CJI97_002201, CJI97_002279, CJI97_002496, CJI97_002518, CJI97_002563, CJI97_002585, CJI97_002633, CJI97_002661, CJI97_002890, CJI97_002934, CJI97_002980, CJI97_003040, CJI97_003067, CJI97_003141, CJI97_003148, CJI97_003219, CJI97_003318, CJI97_003337, CJI97_003402, CJI97_003410, CJI97_003436, CJI97_003455, CJI97_003505, CJI97_003520,
CJI97_003672, CJI97_003717, CJI97_003742, CJI97_003961, CJI97_004037, CJI97_004195, CJI97_004221, CJI97_004260, CJI97_004305, CJI97_004340, CJI97_004357, CJI97_004412, CJI97_004434, CJI97_004466, CJI97_004690, CJI97_004720, CJI97_004723, CJI97_004765, CJI97_004843, CJI97_004871, CJI97_004898, CJI97_004923, CJI97_004928, CJI97_004963, CJI97_005032,
CJI97_005039, CJI97_005114, CJI97_005133, CJI97_005169, CJI97_005230, CJI97_005249, CJI97_005301, CJI97_005326, CJI97_005366, CJI97_005530, CJI97_005576, MEC1, RAS1

Identifier: GO:0008104
Synonyms: cellular protein localisation; cellular protein localization; protein localisation
Parent terms: is a macromolecule localization
Child terms with annotated genes: intracellular protein transport (161); protein transport (189); protein import into peroxisome matrix, docking (1); protein localization to organelle (42); maintenance of protein location (6); protein insertion into membrane (6); protein localization to membrane (8); protein localization to cell division site (2); protein localization to cell tip (3); protein localization to cell periphery (12)
